Gene list: SHSYSY+RA
Species: Homo sapiens
Database: Harmonizome dataset BioGPS Cell Line Gene Expression Profiles
Set type: cell line
Association: gene-cell line associations by differential expression of gene across cell lines
Measurement: gene expression by microarray

High expression (1001):
PHOX2B, SNAP91, SYP, NKAIN1, UNC5C, POU4F2, RASL11B, WDCP, PTH2R, MAPK8, ZNF423, CBX2, HTR1E, DNAJC12, PHYHIP, GABRB3, SMAD9, PODXL2, TFAP2B, GNG4, ACVR2B, FZD9, NSG2, CHRM3, KIF26B,
LAMP5, NELL1, TMSB15A, POPDC2, GDAP1L1, ASCL1, MKS1, EYA1, ABCA3, ZC4H2, HMX1, DPYSL4, DIO3, PARD6A, NMNAT2, NEUROG2, BSN, FAM184A, CHGA, SOX11, CXXC4, LRRTM2, HPCAL4, COLEC11, CHRNE,
ADCYAP1R1, CAMKV, RIT2, SIX3, TMEM59L, DNMT3A, CBLN1, DEPDC5, BRSK2, DOK4, GCK, PROX1, RIC3, FXYD6, PATZ1, FANCF, DDC, ATAT1, SALL2, KLHL22, FSD1, AQP2, TIPRL, KCTD17, INTS1,
TENM4, KDM1A, NASP, PPM1G, DEAF1, ISOC1, MTA1, CBX1, GTF3C2, USP21, CAMSAP1, PHC1, ZNF862, KLHDC3, POLR3D, TRMT112, FTSJ3, LYPLA2P1, ZKSCAN7, SSR2, PGAP4, TWIST1, PBX3, TCF4, MYL6B,
BTBD2, MBOAT2, USP11, FKBP1B, NDUFS2, GATA2, FUZ, APBA2, TMEFF1, PHOX2A, SEZ6L, SLC18A3, SLC18A1, MEIS1, CRABP1, RTN1, MARK1, ACTR3B, DCX, RGS5, HAND2-AS1, MAP2, CHRNA3, GDAP1, TEX15,
DDX25, ISL1, CSRNP3, MAB21L1, CD248, TAGLN3, FAM163A, RFPL1S, SV2C, CTNNA2, SYN1, CUX2, LRRC49, NACAD, RUNX1T1, REC8, GRK3, DOC2A, KCNC1, SCN3B, FUT9, SEZ6L2, SLC8A2, CACNA2D2, NCAM1,
FEV, AP4M1, ADAM22, KCNK10, NEFM, GPRASP1, SLIT3, DBH, RBP1, RAMP2, DCHS1, HAND1, CHRNB4, ATP1A3, BEGAIN, NAALAD2, NRXN2, GNAZ, TMEM35A, C1orf21, GNAO1, PLPPR3, INA, RET, TLX2,
LILRB1, TRIL, CRMP1, RIMBP2, RUNDC3B, RUNDC3A, TMEM151B, CELF3, OGDHL, C14orf132, ESRRG, SLC6A2, PNMA8A, SIX6, MYT1L, GUCA1A, SLC22A17, DPF1, NCAN, ELAVL4, ICA1, RALGPS1, CLIP3, VASH1, DTX3,
FLJ22184, PCBP3, ADGRB2, ADGRB3, CDK5R2, CACNG4, CNTFR, C7, AP3B2, RBMS3, DLK1, ATP6V1G2, SCAMP5, ACTL6B, KIF5C, STMN4, STMN2, KCNQ2, EMID1, YPEL1, EFNB3, TMOD1, ADGRL2, EMILIN1, DUSP26,
LEPR, RUFY3, KIF1B, PPP2R5B, NARF, CEP68, ZBTB22, TSPYL5, TCAF1, CEP170, ZFTA, DHPS, TNKS, AKT3, DCAF7, MAPK8IP2, ARAP3, PFDN2, WDR82, KDM5B, LYPLA2, CSNK2A1, SMARCD1, RASA4, GTF2F1,
OTOR, PFKM, GCH1, GNB2, GAB2, NFIB, TIAM1, TUBGCP4, APLP1, VAV2, SUPT16H, SURF1, AREL1, CDK5, MEIS2, HADHA, POGK, RBFOX2, EIF4EBP2, SMARCD3, LIMD2, LEPROTL1, XRCC5, DRD2, KDM3B,
UBE2M, ASPHD1, KNOP1, PUM2, PRAF2, PJA1, DNAJC6, BRD3, PRR3, THSD7A, TRO, NBEA, RALGDS, GATA3, CHST8, ASTN2, BCL2, RAB6B, KYAT1, RAPGEF5, RGS4, HAND2, NRCAM, CCDC106, CHRNA5,
ZNF334, CAMTA1, SYN2, ELN, PPEF1, KCNH2, CIB2, CELSR3, NEFH, SLIT1, VASH2, NPY, RPH3A, EFS, PLXNA2, TCEAL2, MYO16, BACH2, SLC26A10P, SNAP25, LMO1, LMO3, SCG3, ALK, AGTR1,
NDRG4, ZNF175, APC2, PRSS12, PPM1E, CNTN1, MVB12B, SH3BP1, THBS4, MPPED2, SYT1, NPTX2, DHX57, ADCY1, FAAP100, ZNF219, FAM168B, EXO1, ZNF286A, VPS72, FAM131A, CACNB3, SPTBN2, BRF1, FOXO3,
CENPF, SMARCC1, PPP2R1A, ZBTB5, MSH6, WASF3, ISG20L2, GABARAP, MACROH2A2, GNB1, MARK4, NT5DC2, TXNL4A, UBE2G2, EML4, PARP6, TSC2, HIP1, CACNA2D1, PIH1D1, LOC389906, B4GALT3, ZNF358, MTMR4, BEX1,
TWNK, HNRNPA0, HDAC9, NOP53, FBXO21, FNDC4, ASB13, SOX4, WASF1, TRIM24, HSPA12A, UBE2D4, TXNIP, PLCG1, CEBPZ, CYB561, TRMT61B, WRAP73, UBE2N, ACVR1B, MAPK7, RNF44, PSIP1, SNRNP35, ZNF532,
GRIK5, DNM1, GDI1, LYN, ATRX, RTN2, PGS1, ADGRL1, ELMO1, HOXD9, CLK2, DPM2, SAFB, CCNI, FEZ1, LOC283683, HHAT, PPFIA3, PTCH1, SEC61A2, ALPL, UNC5B, TPPP3, AMH, IGSF1,
ABCB1, ZNF276, ADGRA2, GPR19, F10, KCNK3, FRZB, RNFT2, ZNF536, CELSR2, KIF1A, GPR153, GRIA2, CHGB, KCNJ8, ZMAT4, SHC3, PAK3, NYNRIN, C2orf72, WDR7, FAM234B, CRABP2, PALM, NSG1,
CHD5, ZNF3, ATP13A1, MAPK11, HS6ST1, HECTD4, LSM4, PIP4K2B, RND2, CGREF1, MMD, DEDD, ATXN10, WNT6, FUS, CCDC181, MIOS, TGIF2, TOMM20, OPA1, CACNA1G, TRAPPC12, TBX3, GSE1, HOXC4,
KLC1, KIF3A, AGPAT1, MPST, ZCCHC14, ZMIZ1, KIDINS220, PDCL, C10orf88, EIF3L, CDC34, GPS1, MDK, DHX40, TLK2, WDR83OS, HNRNPU, ITGB1BP1, ATXN7L3B, CCDC90B, SMARCA4, RSBN1, SETDB1, NME4, SPAST,
MSRB2, FBLN1, TSPYL4, TMCC2, WDR48, RPL4, DDX50, VPS16, H1-10, MCC, CDK19, EVL, IPO9, POLR2J, CSRNP2, MSH2, SRC, EIF3G, ILF3, ZNF606, CLASP1, KBTBD2, ABAT, ATP6V0A1, DGUOK,
RPS6KA6, NELL2, PTPRN2, VGF, AMT, KIF3C, PDE2A, ZKSCAN8, SCN3A, FGF14, MAGEA10, DNAJB5, KHK, ZNF804A, PEG3, GAP43, FAM169A, RAC3, BCL7A, TMEM100, ATP8A1, CD200, TSPOAP1, PTPRU, GPRASP3,
STX1A, PTK7, TBX10, PAX5, PLPPR4, ASIC4, TRIM37, CNNM2, OAZ2, ACTR1A, AGBL5, ZNF629, NCBP2, UQCRH, GSTA4, PCGF2, DOCK6, CXXC1, GPR161, BLVRA, PRKCZ, PRKAR2B, MYCL, RBM8A, NRXN1,
JAM3, AHSA1, KCTD2, RUVBL2, URB2, LOC284244, ZMYM4, PDAP1, SF3B2, CIRBP, DHX8, GTF2I, MOSPD3, KDM7A, RNASEH1, HDGFL3, LRP3, ZNF212, GRM8, GMIP, RBMX, ENO2, ORAI2, SSBP3, ECSIT,
MTX2, MACROD1, TTC3, THRAP3, RAP2A, APBB1, TBCD, SART3, RALGAPB, CLASP2, PTPN21, GRIK2, NUDT3, SATB1, MRM2, SERPINI1, PRMT1, NSD1, FAM20B, NIPSNAP1, BACE1, CTDNEP1, PAPSS1, ITPR1, FTO,
GFOD3P, BDH2, ADD2, C14orf93, MLLT11, CTIF, NUMA1, PHF21A, COQ8A, JPH3, CBFA2T2, SMUG1, FARSA, MADD, DCLK1, ZFYVE9, STRA6, MAPT, SPTBN4, TEDC2, MAST3, ZNF239, SMA4, GAL, ARHGEF4,
ING4, OTUD3, BEND5, PTPRN, IGFALS, TGFB3, TBX2, UBXN7, STON1, SLC25A6, HDAC5, RPS6KC1, ADNP2, METTL13, PDE8B, PSME3IP1, DDB1, NKAPD1, BEX4, MAGEF1, PNMA2, MOAP1, TMEM121, NDRG2, VSTM4,
CHST12, DMAC2, MARK2, STX10, INTS9, NKIRAS2, TBPL1, DNA2, GON4L, EXTL2, KLHL25, CADM1, IRGQ, MYH10, RPL22, NEDD8, RARA, RPL36A, UBE2Q1, BAX, ZKSCAN1, NSMF, CHRD, CDK6, PMPCB,
DBN1, STRADA, OCRL, CDK5RAP3, DBNDD1, FOXN3, PEX19, CASD1, EHD3, EIF4ENIF1, PPM1D, CCNB1IP1, PIK3R2, CERS6, TLN2, ZC2HC1A, SMO, SV2A, C3orf18, SLC35E2B, PSMC5, SGTA, KXD1, PRRC2B, BAG6,
PTOV1, DENND4B, TTF1, TUBB2B, MAPK8IP1, PRDM2, MFAP3, ARHGEF7, MFAP1, ABCA2, ETNK2, RNF208, TRIM27, DLL3, PDLIM3, LMTK1, AEBP1, PER1, JHY, HOXD11, ABCB4, LRRN3, APBB3, CXCR4, ZNF473,
TMEM8B, VPREB3, CDK5R1, PLCH2, KCNB1, SULT4A1, PPP1R16B, POU2F1, ST6GALNAC5, PCSK1N, TBKBP1, ZIC1, MPP2, ANKRD17, PLEKHO1, PCSK7, RPL34, HELZ, ENTREP3, PAAF1, CHN1, PIAS1, PDS5B, FAM149B1, STXBP1,
PCBP4, ZNF253, UNC119, KCNN1, PLPP3, EIPR1, VGLL4, ZDHHC13, AGO3, ZNF324, GPATCH2L, TMCO1, MAP3K7, ADGRA3, TIMM13, TRH, NINL, ISYNA1, HSPBP1, RBM4B, RAB3A, CAB39L, KAT8, MARCKSL1, KPNB1,
FOXRED2, IMMT, EPN2, CTR9, MTMR9, GNAS, LRPPRC, EIF3I, TUBB3, ABHD17A, STRN4, ANP32A, MIA3, FBXO46, MAPRE3, PUS3, MAPRE2, STMN3, ANKRD46, ENDOG, JAKMIP2, DAXX, DPYSL2, TRRAP, KPTN,
CCNJ, NUDT11, OTUB1, TERF2IP, PPP1R26, CAND2, WDR76, CYTH1, RHOBTB2, LOC81691, SYT5, ARB2A, XPO7, MAGI2, COX16, WIPI2, DOC2B, KHDRBS1, TONSL, SYT11, SLC68A1, GPX7, ZSCAN16, HERC2P3, PGBD5,
OLFM1, DNALI1, SEPTIN6, KBTBD11, MLLT3, PDE9A, TSPAN7, ZNF227, SMIM8, ZKSCAN4, SEMA4G, ATP2B2, CCDC121, CCP110, CAMKMT, LTA4H, HDHD5, HNRNPA3, RHOT2, ZSCAN9, RBM12, NONO, MFAP2, FAM193A, SLC29A1,
NHEJ1, ST8SIA3, ADO, TUG1, NFKBIL1, BCORL1, SINHCAF, CD2BP2, ZNF195, TTC28, NRGN, NAXD, ARID3B, MPV17, MPDZ, SUMO2, BRD1, RTN3, VPS45, RMND5B, SH2B2, KDM5A, RFX7, NMU, SSRP1,
CPE, MICAL1, ARID1A, TRIM36, CNOT8, MYG1, ACP1, ITM2C, ZBED4, DCAF16, BICRAL, CROCCP2, PDCD11, RFC2, SMC6, MATR3, SCAP, ZNF292, SUPT4H1, TRAK1, MATCAP2, N4BP2L1, MAGED1, TCF3, TPPP,
DIXDC1, SMARCE1, CUEDC2, GABARAPL2, TLE2, RTF1, BRD3OS, DZIP3, ARID4B, EFNB2, CLSTN3, MEGF8, GTF2IRD1, KIFAP3, SPOCK2, TSG101, EPHB3, PTGER1, RGS7, NES, RAB33A, ATP7B, BAHCC1, NDNF, POU3F2,
MMP11, DGKI, ECHDC3, MFAP4, CX3CL1, FAM153A, ERCC3, NOTCH3, EEF2, GLDC, PRUNE1, RAP1GAP, TOP3B, LANCL1, PGAM2, DENND2A, ZNF204P, TMEM132A, GCN1, PIAS4, MAPKBP1, FBXW11, ARL3, RBBP4, KDM5C,
ILF2, HNRNPH3, RUSC1, MXD4, HEATR6, CAPRIN1, MANSC1, HPF1, GALK1, ADAMTS7, SYMPK, DDHD2, TP53BP2, IGFBP2, LTN1, BCOR, GEMIN6, KCTD12, ZNF415, ABRAXAS2, UBR7, SNF8, MCM10, WDR59, PIWIL1,
POLR2B

Low expression (2029):
GEMIN7, LRCH3, CEBPB, AMPD1, MS4A12, CALCRL, TMEM143, TRAM1, CHMP2B, NUDT6, TMEM267, RAD51B, TADA2A, OR2H1, EBLN2, ELK4, ENDOU, ITGAM, OR7C1, S100A10, HOPX, TLR6, INSL3, OTUD7B, CIB1,
RAPSN, GAN, SEC22A, GAPDHS, EN2, CLEC4E, CD33, PITPNM3, NKX2-5, PARM1, H2BC14, HLA-E, DLX5, ZNF174, NR6A1, MIA2, CEP63, LRRFIP1, KRTAP2-4, CSHL1, CTRC, S100A11, SFTPA2, S100A13, PRMT8,
CD4, ADTRP, PDE1C, TTC23, TRIM5, TLR1, ETV6, NME8, IFNW1, TNFRSF1A, KCNK13, H2AC13, COMMD8, TTTY2, TRIP11, IDI2-AS1, PIEZO1, MMP12, TSSK1B, ZFP36L1, KLHL21, CYLC2, KLHL4, CYP20A1, TMEM144,
IL33R, PARP12, CLIC2, CASP8, ALDH1A2, GUCY2F, REST, TAP1, ADAMTS20, RTP4, NPY5R, GUCY2C, FGGY, MICOS10P1, CASP5, CTNNA3, CD99, CMKLR1, CFAP45, S100A5, TRIM38, SP100, MYO1C, IFITM2, ERICH1,
FSHB, LDLR, COBLL1, VAV1, CLIP1, IL5RA, MAGT1, INSL6, TRPM3, YBX3, NDUFA6, BEAN1, RSU1, GPX5, PCDHGB6, SLC35A3, CYP2C18, AOC3, ERMAP, SLC46A3, MRPL19, SYPL1, SPARCL1, POLR2L, MRPL13,
TEC, CEBPD, MTERF3, GSDMB, KIR2DS4, VSX1, C1orf54, GRM5, RNF6, MYD88, RASA3, H2AC8, KCNJ9, ZMYM6, COQ2, RBM34, GCFC2, SNAP23, ADGRG2, PRKCB, CPB2, KIRREL1, ELAVL1, GYPB, SLC9A1,
DSG3, AGXT, ARHGAP6, HPGDS, PYGO1, ARL1, SAR1B, S100P, C4BPB, RAP1A, LRRC8E, TLR3, FMNL1, LPP, FOXD2, PCDHA9, TOB2, FAM131B, RNASEL, TMPRSS11E, SAT1, ACTL7B, NAALADL1, NAT1, SLC3A2,
VSIG10, SLC30A4, LNPEP, AOC2, TVP23B, ZNF695, UGP2, APOH, HIGD1B, FAABTP, DPF3, TACC1, EIF5A2, GCG, ANTXR1, DCHS2, ATF7, MT1G, TLL2, TBX21, HESX1, PLSCR1, FAM186A, RAB30, PPBP,
ITGA6, MTMR7, VTCN1, MDFIC, PLCB2, SLC17A6, MICA, ISG15, ERAP1, AVPR1A, ELOVL1, ULBP1, SLC3A1, SH3GL2, PDZD2, CYB5B, SSR1, OPRPN, PHEX, NOD2, F2RL2, ACRV1, GSTCD, TEX14, CDHR5,
G6PC1, GOLT1B, CEACAM21, MGAT4A, SCIN, OR7E19P, RNH1, SLC10A3, LAMP2, ALPP, KLRF1, SMR3B, CEACAM4, ODAM, CLIC1, ZCCHC4, LMO4, PAWR, WDR33, RYR3, SCN1A, EXOG, CYP3A43, SLC25A12, FLII,
C1QA, PRO2964, RPS2P45, ADGRE3, MMP3, OR7E24, SMAD5-AS1, IL36RN, OLAH, EGF, PAQR5, CMA1, CITED2, IGKV1-5, SPINK5, HTR1D, MYO1F, GPR37L1, CD1D, MYO7B, ELP6, IL3, AK5, KRT32, CEACAM8,
SERPINB5, GC, OSGIN2, HAS2, SCEL, PHLDA2, CCL19, AHR, TCP11, ALOX5AP, ELF5, PRO2012, CPLANE1, CDH17, F13B, GLRX2, FICD, ITGBL1, DCT, COTL1, APOB, SCAND2P, S100G, EFCAB14, GPR6,
PTPRB, SERPINB3, SERPINB4, PDZRN4, CAPN11, SHMT1, PLP1, GPR65, EPB41L2, OPLAH, ZNF215, SIDT1, CST7, FCRL2, SSTR2, ANOS1, TRDN, EPS8L3, CDH12, HOXA4, CYP4A11, BEST1, LIPF, CCL24, CYP26B1,
SCGB2A1, FABP4, GPATCH1, TAS2R13, ABTB2, ARFGAP3, NXPE4, ANO3, RFX3, CCR1, N4BP2L2-IT2, CPQ, IFITM3, CCL1, ATP8A2, LOC100127886, RCAN2, TPTE, CTAGE1, MYCNOS, TRIP6, LPAR6, GCNT1, TRAF3IP2, PLA2G6,
SUN2, RASGRP3, ADAM2, TUBG2, WNT16, NRXN3, CX3CR1, ATP6V1B1, AGMAT, TMEM254, TK2, GHR, STAM2, OSGIN1, XDH, XRCC6, SLC1A2, PKD2L1, SHISAL1, NFE2, VDAC1, QSER1, PRKCD, NUDT18, CYP4F11,
ABCC2, RXYLT1, CDH10, IKBKB, PRPH, SULF1, HKDC1, GSC2, HHEX, JAK2, SELL, SCN11A, ZBTB6, ZIC4, ZNF549, LMO2, NDST4, RPS6KA3, MTCL2, TNFSF15, CFHR5, PGM5, FEZF2, DRC11, SLC52A1,
AFDN-DT, HTR2C, GH2, TXN, RNFT1, MRPS15, PPP1R3D, CYP4B1, NCF2, GABRR1, COL2A1, MICB, GLCE, SOX3, ARG1, TRPM1, NOX3, KIAA1654, ABHD4, ACADL, SOX2, TXLNG, GADD45B, ZBTB7A, ALOX15,
BCAR3, ADGRF5, KLK5, ACTN4, ITK, EGR2, EIF2S2, CST4, RREB1, CSAD, BCAP29, PRR5L, SLC22A4, CRYBA4, PRPS1L1, ZFPM2, EMP3, PTGDR, RXRG, CYP2B6, GYS2, STARD13, MROH7, TCTA, TTPA,
PPP1R17, KRTAP4-7, FKBP6, TACSTD2, SLC19A3, BANK1, CLSTN2, NECTIN1, SLC15A2, FER1L4, LRRC36, SLC7A11, ADAM8, CSF1, SULT1C2, MINDY2, SYNGR4, SCNN1G, C22orf46P, USP9Y, PAX4, KDM4D, FAT2, OAS2, CYP1A1,
MARCHF1, PTGS1, DEFA6, KIR2DL4, H2AC11, PFDN1, CRACDL, FBXO22, FOLH1B, AMMECR1, LOC100127972, CFHR4, DNAI7, IFT54, HCG4, CCL20, COLEC12, NKX2-2, C1QB, FGF1, FGL2, ADAM18, TMEM39A, OR10H2, RCAN3,
SRPX2, KPLCE, NCF4, H3C8, MX1, FAHD2A, PSMD9, ASL, DNAJC3, MMP8, NADSYN1, ADGRL4, MYL12A, OR3A2, DOCK5, IDI1, DIAPH2-AS1, H2AC14, RADX, GPC5, ZBTB25, NKX3-2, SPAG11B, IFNA14, ANKRD55,
ZNF135, CEMIP2, PMCH, JOSD1, PCDHGA11, STAG3L4, CHRNA1, EPHA5, SIM2, SH3GLB1, TSGA10, AP5Z1, MOB1A, ANKRD1, BAGE, HLA-C, FAM111A, ATXN3L, TGFBR2, CNTNAP3B, ELF1, HPD, RASGRF1, ZNF362, CD164,
KIAA0509, GFI1, TPM3, PLEKHF2, NLRP1, ACSM3, TLR7, NR2F2, HPSE, ICAM4, AAK1, TMBIM6, NRDE2, ATG5, PRDM13, ATF1, VIPR1, KISS1, GK2, PCDHGA8, GYG1, NCOA4, PTPRK, CSN1S1, PEX3,
RGCC, GPR17, EEA1, EPPIN, SLAMF8, PRKG1, GAGE1, LHCGR, PSG3, SKAP2, MADCAM1, PLSCR4, SOD2, MBNL1, MUSK, KCTD9, SUCLG2, SLC49A3, MAGEA8, LINC02249, CST1, MAGIX, CHI3L2, SLC9A2, TEP1,
PRSS23, REG1CP, TTN, ZNF274, AASS, MSH4, IFI44L, USP15, TSEN2, RMDN3, ADRA1D, CCN3, KCNJ15, CAMK1D, ATP6V0E1, ATF4, CCK, TRIM10, TIMM8A, CCN6, ABCG5, CD163, IL18BP, PCDH11X, LILRA5,
SEMA3A, PTK6, MYL12B, HACD2, WDR1, MAN2A1, KLF2, OR7E87P, EDN1, CDH4, CD3D, STAT4, HGC6.3, IFI44, RASGRP1, TECTA, OMD, LRRC31, PSG4, KCNA5, SLC17A2, NLGN4Y, EFR3A, CSN3, EGR3,
CDS1, ST18, BCL11B, MAFB, ZPBP, INSL5, PCDHB8, IMPG1, TREH, LHX2, TRPA1, SQOR, TNFSF11, ABCC3, BAG4, PRSS16, H4C8, SNX13, MTRR, ETNPPL, NXF3, GRB10, IL15, LECT2, CD28,
FOXG1, IL1B, MAGEC3, CD55, FPGT, FLI1, STATH, IL12RB1, CARF, TTTY14, TNFRSF10C, PDE1A, H2AC17, PIP5K1B, HMHB1, CPN1, H2AC16, HAVCR1, CSH2, FAM174C, CELA2A, BTK, GIPC2, TMEM50A, DACT1,
TRDMT1, CCDC88C, SLC24A1, EVI2A, PERP, FRK, ANKRD34C, C4BPA, GALR1, LACTB2, HTATIP2, FGF12, MYBPC1, MAP3K19, NAT8B, LYPD1, COL8A1, NOTCH2NLA, GNAT1, H4C6, SIM1, LOC100286895, DYM, ZNF37BP, FASTKD3,
BTC, ACTR3, CD58, CYP4A22, SLC7A2, MACF1, TEFM, TRIM48, ADAM9, MATN1, SPACA1, MMP10, KCNK2, LGI1, PPIAL4A, POM121L9P, CSF2RA, EVC, ZNF682, NANS, POU2F3, NLRP3, BNC1, LRRC37BP1, CD9,
SHBG, MMP1, C1GALT1C1, FMO5, LINC00472, ADRB1, SLC7A10, EBI3, POLR1F, IL6R, EPB42, RTEL1, ZBBX, HNMT, ITGB6, ERBB2, ACSL4, GABRA2, DOCK3, TBR1, TBC1D29P, MFAP3L, DUSP11, TENM1, ARL15,
APOBEC3C, PIEZO2, LMO7, ESR2, LRTM1, TMBIM1, NR3C2, GK3, ANXA2P1, MMP9, LINC00588, ASTN1, GNAT3, BPESC1, DRICH1, IL21R, MSRA, MRPL16, HCFC2, HAO2, E2F2, TMEM176B, TRMT9B, PEX12, EEF1E1,
GCHFR, DERL2, FAM76A, ZG16, F8, PAEP, ANXA2P2, CDSN, CTAGE11P, KIAA0319, GABRG3, CELSR1, STXBP5L, GCM1, PRRG1, HNF4G, SLC9A8, BFSP2, CLOCK, PLSCR2, C9, GUCA2B, CMPK1, GREM1, PROM1,
TEX12, TCHH, KL, PNO1, SERINC3, NCK1, BMP4, VENTXP1, DESI1, SOAT1, WHRN, PLBD1, PPARGC1A, BMX, SLC10A1, FOXA2, NDST3, PTPN22, LCE2B, CLSPN, LONRF3, UCP1, PTPRR, SPSB1, PSMB10,
PKNOX2, RAP2B, P2RX7, NLGN1, PTGFR, CCNO, H2AJ, FHL5, TMPRSS3, GFPT1, EHF, AMPH, HSD17B2, CCDC69, SLITRK2, RAB27A, OR7E14P, H3C1, F5, CXCR5, IFNB1, SMPDL3A, AP5S1, FAM120A, HOXA2,
MEOX1, CLN5, MOCS2, MYL2, CD2AP, GCLM, RAB9BP1, RBX1, HLA-DRB4, LHX6, MOG, RYR1, MTTP, PRDM16, DPPA4, NUS1P3, TRAF3IP3, SAGE1, MST1L, KLF12, KIAA1661, DNMT3L, CYP3A4, CD160, CLDN8,
MMP13, P2RX5, KCNV2, KCNAB1, VEGFD, CHD2, SNX5, PDZK1, UPB1, OXR1, SRSF10, MT1H, CAVIN1, SPO11, COQ10B, KATNBL1, MYOM1, KCNN2, CHRNA9, CD46, CHL1, ARHGAP26, ANKH, CEACAM7, FFAR2,
CCR8, SP110, LPA, ALOXE3, MYL4, ITPRID2, MLANA, ABCA8, LRP1B, DDX60, BCL6, OTC, DGKQ, IFNA2, PACSIN2, APOBEC3G, EOGT, CLDN16, WRNIP1, VWA7, ACKR3, CPS1, MEP1B, SQSTM1, POP4,
SSX5, NCAM2, ST8SIA1, AKAP6, XAF1, ENPEP, CASP1, TP63, TYRP1, XIAP, RFXAP, TM4SF1, ART3, SLFN12, LPL, DCTD, MYL1, SLC13A4, SOSTDC1, INSL4, TMEM184B, OAS3, KRT81, PLA2G7, ABCC9,
HLA-B, MYDGF, OSR2, OR1A2, IL24, REPS2, CNGA3, REXO2, MSMO1, PTPRJ, APOBEC3B, CPA1, CYP7B1, SCN7A, HCP5, PBOV1, RIGI, RNASE4, NR1I2, PPP4R4, MRPL52, DCPH1, NR4A2, PRND, PLAAT1,
MED18, S100A14, EXOSC1, ZBTB33, CFH, MYO15B, RBMXL2, SLC25A23, GPM6A, IFITM1, LRRC1, TIMP4, TPH1, AP4E1, CATR1, CA6, ATXN7L1, ADARB2, PRF1, GASK1B, DUSP14, PAPPA, CR1, CNTN5, PSCA,
ZC3H3, GRP, SAA4, FOXA1, CPEB3, CCDC134, LAT2, MID2, SEC23A, NSDHL, ZSCAN26, ZNF492, CEP295, ANKRD40CL, MME, ADAM7, IFNG, MSR1, ASPH, EPB41L4A, DEFB126, NRAP, TMOD2, SERPIND1, BMP2,
CSF2, PID1, DGCR6L, LOC100287387, DNASE1L1, PFKFB2, UST, NSUN7, DSC3, PRKCE, ZMYM5, DNAH2, TTC1, GRIN2D, KLRB1, ANGPT2, UGT2B4, UBE2A, SCGB2A2, AP4S1, DNAJB12, DOP1B, KRT85, LRRC15, CXCL11,
PXDC1, SEMG2, TRIM31, ACTL8, AKR1C4, HS3ST1, LIFR, CDH1, CD69, ZBTB14, SLC6A9, UFD1, ABCG4, TAF6L, DHRS9, FOXD1, SLC25A30, COL4A3, FZD8, CYP4F3, KRT33A, H1-5, FCER2, HEY2, CXCL13,
UPK1A, CCL13, TXLNGY, ABCB11, USH2A, CRISP1, PTPRC, ASAP1-IT1, IFNA1, HOXA11, KIR2DL3, INHBE, NEU1, L1TD1, MAP3K7CL, H2AC18, CXCL1, LANCL2, ZNF75D, IL6, HAPLN1, TRIM9, LHX1, SELENOT, GP9,
OTOF, THAP9, CNDP2, BAG3, MN1, MRPS11, PHLDA1, INHBB, ADCY10, MVP, KCMF1, RHBDF1, LDLRAP1, PNLIPRP2, WNT4, FKBP15, AKR7A2, BMP5, PTHLH, ABCE1, PPFIA1, SOX30, MTO1, ITGA5, DOLK,
AP3S1, CYP2E1, TXK, ATOH1, RSPH14, CASP4, ZNF177, RAB40AL, LIN7A, NOL10, TRPC7, PLOD2, ZNF154, RFPL3S, ZC2HC1C, ADSL, VRK2, PARVA, MAGEA11, CYP39A1, EPHA7, LINC00115, TACR3, TCP10L3, TMPRSS2,
TMEM53, PEX5L, ERGIC2, PRDM11, IRAG2, PTPN3, YAP1, KIR3DL1, KITLG, BTN3A3, ZBTB3, MYH13, PSPN, PHC3, PCDHA6, EFHC2, TDRD1, IKZF2, AGR2, SLC12A1, RPS6KA4, GRB14, XRCC4, NPHP1, PITX1,
VPS33A, ANGPTL3, PTPN2, CPED1, TRPC5, HS3ST3B1, SPIDR, MET, PIK3CB, ADAMTS3, PAH, XCL1, CFI, SELENOP, ATXN8OS, SEC24A, ANKRD36B, SEC14L2, ZNF480, ZNF589, NR5A2, PRUNE2, KCNJ13, ITCH, IFNAR1,
PRICKLE3, LRRC75B, RAB38, CRIM1, PMM1, C1orf50, ZSWIM1, CD53, IL11, GZMB, C3, TNIP3, GABRA5, TNFSF10, CYP4F8, PLA2G2A, HAL, H2BC3, KCNA10, SLC6A14, CACNB4, TMBIM4, GPR4, KIF24, CACNA1D,
FGA, CHPT1, DDN, NMI, GFRA1, ADH6, ECM2, BCL2L1, HCLS1, CASQ1, SRD5A2, KANK1, P2RY14, SCO2, BMP8A, FNTB, USP2, SLC2A2, KRT38, LCOR, CSRP3, MCOLN3, ANO1, UQCRFS1, TNFRSF12A,
SNX29P2, PHF11, SLC25A21, DAB1, MUC7, RNF7, IL10RB, AKAP5, XKR8, ALDH1A1, LINS1, TARP, S100A8, MIP, RRBP1, COL21A1, GAS2, CD47, BBOF1, TNFRSF1B, CFAP44, ATP8B4, AKAP4, VWA5A, KRABD4,
WWTR1, ZNF701, MYH6, MYEF2, PSMA1, INSIG1, DSG1, POLR1G, HOXB5, CXCL12, PCSK1, PTPN1, AQP4, HBD, PRR34, DRAM1, FAT4, GJA4, NPIPB3, SERPINB2, TGFB2, OR7A17, ATP1A2, GIMAP4, PHF20L1,
SPAM1, MST1, PSMA5, EMILIN2, ADAM28, UNC50, RIPOR2, SLC16A10, OPRK1, STAT6, RARS2, LMOD1, BLNK, H2BC11, ZNF280B, MECOM, PPP1R1A, MTMR12, RIBC2, FRMD4B, ATP4B, PRLH, DDX4, ANXA7, DLGAP2,
B2M, NUDT13, RBKS, MILR1, IL4R, ADH1B, BMP2K, NACC2, NAMPT, BMP8B, GPR25, MRPS30, DKK2, EFNA4, GBE1, TTTY15, FBXO40, HGD, FETUB, GABRA6, DLG2, OR2B2, SLC11A1, PITX2, PHLPP2,
SLC19A4P, AFM, PLA2G4A, WIF1, GRAP2, SLCO1B1, PLXDC1, B3GALNT1, ADAM5, PRNP, GPR52, RBBP9, PAFAH2, PDPN, ADAMTS6, CASP6, IL10RA, WSCD2, FAM3A, S100A9, NTRK2, SPINK1, GABPA, SFRP4, PTK2B,
ALDH8A1, PTENP1, CEACAM5, CDKL5, CSTA, CAPZB, COBL, IGLV6-57, PADI4, ADH1C, ARL14, PRG4, ZNF157, IL2, SEC14L3, NDUFAF5, ZIM2, CA10, PSORS1C1, CRHBP, SERPINB8, GUCY1B2, ANG, TACR1, KLRD1,
ENTPD6, DISC1, HAO1, HSPA9, ZFR, LILRA3, MT1F, CA4, PLG, FSHR, SERPINE2, LGALS13, EN1, PCDHA10, CSRP1, PDE4DIP, SCARF1, EPHA3, ADGRE1, SALL1, ENPP1, WNT11, AGER, IL33, DENND6B,
WWP1, PTPRZ1, LRAT, CT55, CAV2, CCL18, TAF7L, HLA-DPA1, RPGRIP1, SEMA6A, DNAJC28, WDR4, GPR183, NR4A3, ATG3, RPAIN, KRTAP1-3, BCO1, MIR622, MOSPD1, TMEM127, ANXA2, IQCH, C22orf31, LY6G5C,
CSTB, TDRD12, PPP1R15A, HOXA5, PAGE4, SLAMF1, NDN, WNT3, OASL, CELA3A, PRDM10, ZNF165, CLDN3, EMC2, TAC1, PI3, TMED5, NAG18, ZNF576, VWF, CDC50B, IL18R1, IER3, IL3RA, EPHA4,
VPS9D1, LYZL6, FOXF1, LOC646934, IL9, KLHL41, B9D1, PDC, GP5, UPP1, STYK1, PDE5A, ZNF268, ALDH3B2, DYRK3, DMRT1, SCGB1D2, RUBCNL, PLD1, PAX9, KLRA1P, SLC12A8, ZNF214, CXCL10, GRIN2A,
PCSK5, LASP1, ENPP2, TMEM109, FABP7, HSPA5, TRBV10-2, NR3C1, KCNE2, TNFAIP6, USP53, TRMT44, ACAA1, PRDX4, STX11, SLC34A2, GPR50, IRS1, MYOF, BECN1, SLC15A3, KCND2, PDCD5, RGS13, BACE2,
PLA2G5, GALNT10, CTSA, CLEC5A, PRPF39, POU2AF1, GSDMD, MAK, BRWD1, CCT6B, SIGLEC15, GPR22, IFNA17, DUOX2, CADPS, STEAP1, RALYL, IFIH1, FXYD5, OR2J3, NAV3, GALNT3, AFP, CDH9, ZP2,
TRPM4, CAV1, PRLR, APOF, BLVRB, SLC14A1, KCNK12, CYP2A13, SPX, H2BC4, CYB5R2, MBD2, CYP27B1, ZCWPW1, FGG, ABI3BP, EPYC, KDELR3, SYCP2, KCNN4, AGBL2, RAB17, KCNJ16, MRPL40, KNG1,
TBC1D8B, STAP1, PRR13, NEDD4, SPATA31F2P, BTG4, RAB40C, S100A3, OMG, SERPINB13, RRAGC, NFATC1, GRAMD1C, TTC12, GATA1, NDE1, PTGS2, TAF9, TMEM255A, CDH5, IFNA5, PHF7, RIN3, CTSS, GPR87,
OSBPL10, BTN1A1, CCAR2, SLC13A3, NPFF, DCAF6, IGFBP1, LAMP3, MUC2, LYVE1, TTC22, LGALS9, KRT19P2, PLA2R1, ZBTB1, A4GALT, GBX1, NACA2, H4C2, SERGEF, FBXW10B, BRCC3, NPHS1, PSG11, PCDHA2,
FBLN5, RASSF9, MXD1, KCNAB3, HEXIM1, EDNRA, CBLC, BTN2A3P, OSM, ZNF571, MR1, DRD1, TNP1, RND1, BPNT1, CD59, OR10H1, FBN2, CDK3, PLA2G10, STXBP2, CTSZ, POTEKP, CRYBA1, ADRA1A,
ARF6, FAM224A, DNAAF8, RLBP1, CLCN5, BHLHE40, ANO10, IL13RA1, TFEC, AQP7, CLCA4, DIP2A, SMCP, ZXDB, ANKRD36, UGT2B15, CA8, F2RL3, CYP7A1, HOXD12, NRIP1, ZNF614, HTN1, PSMB2, IRAK3,
CD44, HYDIN, IL1RAP, HEPH, TEX41, GRTP1, HMGN5, MS4A6A, PITRM1, ACOT9, MAN2B2, MYF5, LUZP2, FCER1A, IL1A, CDKL3, FABP3, RGS1, AREG, SLC27A6, EPS8, ATP10A, IFNA8, CRISPLD2, NR0B1,
SLC17A1, SDHB, LILRA2, AOX1, NPY2R, CLEC1B, CHORDC1, SLC16A4, TREX1, KIF13A, ITPR3, FPR2, RYR2, AQP3, MOSPD2, KLF6, USP27X, CSPG4, PTH1R, RHD, ZNF493, ITIH5, PRSS21, ATP1B4, SH2D4A,
HTN3, SLC38A4, ARHGEF28, STEAP4, NFE2L2, CFAP74, OXTR, CRX, GGCX, COL11A1, ACP3, AR, TNFRSF17, BAALC, TSC22D2, MB, SPICE1, PSMG1, CLN8, THNSL1, ATR, IGF2BP2, SYN3, CWH43, SH2D1A,
HOXB6, CFLAR, DDX6, APOA2, STX7, EVI2B, RAD21L1, C1RL, THBD, MAP1LC3B, TM6SF1, SSR3, SEMG1, PER2, KCNJ14, TAPBPL, DIO1, ACTN2, GCM2, MAB21L4, DHX29, H2BC17, LY96, H3C2, GIMAP6,
MSN, LIN28A, GRIN2B, PPBPP2, INPP4B, STAMBPL1, PLA2G2E, CCDC59, GPNMB, SLC28A2, OR3A1, IL15RA, INSRR, ATP10B, RPAP3, FGF7, CHI3L1, TRIM14, CAMTA2, CDKL1, MOS, MED7, ZNF593, HTR1F, GFM1,
ITGAX, SUV39H2, ATP6V1C1, TENT5A, PTPRE, MT2A, CYP11A1, RNF185, LTB4R, SYNE1, PRAMEF10, KANSL1L, HRH1, CYP2C8, RFPL3, CCN5, LEMD3, POU4F1, SHH, CEMIP, EDA, USP36, ETV3, GRIA1, H2AP,
ABI1, SLC30A10, ABHD11, TRIM66, PIK3R5, PCDH7, ZAP70, SLC16A7, CMTM6, TCN1, RFK, TRPC4, SKIC8, ARID5A, FCGR2B, MSX1, GABRG2, ASPA, VNN1, MAGEB4, ENTPD7, ZNF350, SULT1E1, OAZ3, AVP,
CDR1, FPR3, ARSJ, BCL3, DKKL1, ACOT11, IMPA2, HLA-DQA1, TPSD1, CHRNA6, NRIP2, DTWD1, DNAI4, NDP, ANXA1, PYGM, CXCL9, CACNG3, GABRE, APOL3, LINC00474, MNDA, UBE2J1, CHRM4, STXBP6,
IDH3A, TPRA1, MAGI1, GPR135, DNAJC13, TRHDE, SUGCT, NUCB2, KSR1, ZNF225, CAPG, NPAS2, KCNA3, TGOLN2, HEXB, RORA, SP140L, MLXIP, DELEC1, CDH7, KCNV1, UNC93A, LIMD1, NUP37, TIE1,
CST2, SLC4A4, GRIA3, FABP6, TMEM47, LY6D, MAP3K2, MYO9A, MSLN, SFMBT1, ORM1, ETFDH, CDH22, MCAT, PSMB8, GPRC5C, PRB4, ZIC3, KCNE4, CIITA, CMKLR2, CYB561D2, TAF4B, SPATA6L, PKP2,
BRDT, BLZF1, ACAT2, SGCD, ANXA4, DMXL1, ACADSB, ANXA11, DAZL, GCKR, POSTN, GOLGA6A, PRKAA1, EMX2, GPD2, TAS2R3, LPAR4, STK38, SLC26A3, PCDH8, SEMA3D, OR11A1, BMP3, GADD45G, IMPG2,
CAB39, TUBAL3, GH1, CATSPERG, CORIN, CGA, SIX1, HEXA-AS1, EPB41L3, POLD4, RHOC, SEMA6D, TRDV3, BCL2A1, ATG10, FER, OGFRL1, HFE, ITGA3, PIP4K2A, MASP1, ADAMTSL4, LMAN2, RASIP1, GDF10,
RNASE1, EXO5, AZGP1P1, DUSP21, BPY2, FSCN2, C8A, GRIA4, FBXO4, DIO2, HMGCS1, TAPT1, IL25, IL21, JAK3, MYH9, SKIL, MRPL35, SPAG1, SYNPO2L, AKR1D1, MAGEB1, GPR171, STK32B, RAB21,
PROCR, CILP, ZNF674, GIP
